# Neoplasms, Embryonal And Mixed

Organism: Homo sapiens
Source: Harmonizome dataset DisGeNET Gene-Disease Associations
Set type: disease
Association: gene-disease associations curated from genetic association studies
Measurement: genetic association by data aggregation from genome-wide association and other genetic association studies

Genes (15):
ATF7IP BUB1B CD9 DMRT1 DPPA3 ERCC1 ERCC4 GDF3 KITLG NANOG PHC1 POU5F1 SCNN1A SLC2A3 TRIP13

Link: https://www.disgenet.org/browser/0/1/0/C0205852
